GTEx eQTL 2025
Organism: Homo sapiens
Source: Harmonizome
Significance values for all gene-SNP pairs testing likelihood that SNP affects gene expression

ZNF718 (chr4_169158_T_C_b38; SNP on Chromosome 4 (Genotype Tissue Expression, rs34600886))
NDUFA11 (chr19_5882845_A_C_b38; SNP on Chromosome 19 (Genotype Tissue Expression, rs12981580))
TGOLN2 (chr2_85322424_C_T_b38; SNP on Chromosome 2 (Genotype Tissue Expression, rs3184780))
ANKRD36B, ANKRD36 (chr2_97599656_A_T_b38; SNP on Chromosome 2 (Genotype Tissue Expression, rs4437014))
EZH2 (chr7_148909689_T_TC_b38; SNP on Chromosome 7 (Genotype Tissue Expression, rs36021983))
PRTG (chr15_55676341_G_A_b38; SNP on Chromosome 15 (Genotype Tissue Expression, rs12373006))
ARHGAP24 (chr4_85472147_C_T_b38; SNP on Chromosome 4 (Genotype Tissue Expression, rs60028714))
TMEM106A, CCDC200 (chr17_43173003_T_C_b38; SNP on Chromosome 17 (Genotype Tissue Expression, rs34365396))
TOGARAM2 (chr2_29025950_T_C_b38; SNP on Chromosome 2 (Genotype Tissue Expression, rs11691201))
ZFAND2A (chr7_1172575_C_A_b38; SNP on Chromosome 7 (Genotype Tissue Expression, rs2960848))
TMBIM1 (chr2_218312425_C_T_b38; SNP on Chromosome 2 (Genotype Tissue Expression, rs10932772))
POMZP3, ZP3 (chr7_76620907_C_T_b38; SNP on Chromosome 7 (Genotype Tissue Expression, rs55957742))
CD24 (chr6_106913289_A_G_b38; SNP on Chromosome 6 (Genotype Tissue Expression, rs36161518))
ZNF141 (chr4_366237_C_T_b38; SNP on Chromosome 4 (Genotype Tissue Expression, rs55759971))
DNAJC27 (chr2_24859404_T_C_b38; SNP on Chromosome 2 (Genotype Tissue Expression, rs916485))
BHMT (chr5_79040923_TC_T_b38; SNP on Chromosome 5 (Genotype Tissue Expression, rs2067344))
NSG1 (chr4_4348013_G_T_b38; SNP on Chromosome 4 (Genotype Tissue Expression, rs6851623))
C1QL4, DNAJC22 (chr12_49335677_A_G_b38; SNP on Chromosome 12 (Genotype Tissue Expression, rs7299812))
SDHA, AHRR (chr5_202167_C_T_b38; SNP on Chromosome 5 (Genotype Tissue Expression, rs3932940))
FRK (chr6_116052453_C_T_b38; SNP on Chromosome 6 (Genotype Tissue Expression, rs6568921))
CTRB2 (chr16_75222353_A_G_b38; SNP on Chromosome 16 (Genotype Tissue Expression, rs8057145))
PTN (chr7_137354582_C_T_b38; SNP on Chromosome 7 (Genotype Tissue Expression, rs320683))
SLC9A3 (chr5_439740_C_T_b38; SNP on Chromosome 5 (Genotype Tissue Expression, rs115689223))
CLEC4F (chr2_70827013_C_G_b38; SNP on Chromosome 2 (Genotype Tissue Expression, rs11684347))
GOLPH3L (chr1_150655997_C_T_b38; SNP on Chromosome 1 (Genotype Tissue Expression, rs6661986))
RBBP7 (chrX_16823936_ACT_A_b38; SNP on Chromosome X (Genotype Tissue Expression, rs138792252))
TMEM18 (chr2_703735_ACT_A_b38; SNP on Chromosome 2 (Genotype Tissue Expression, rs368955021))
KCTD1 (chr18_26533336_C_T_b38; SNP on Chromosome 18 (Genotype Tissue Expression, rs2186948))
ATG16L1 (chr2_233294932_TC_T_b38; SNP on Chromosome 2 (Genotype Tissue Expression))
SLC12A1, DUT, MYEF2 (chr15_48304516_T_C_b38; SNP on Chromosome 15 (Genotype Tissue Expression, rs74011998))
